Rsrc2
Mus musculus, miEAA, miRTarBase mature

microRNAs (7):
- mmu-miR-149-5p
- mmu-miR-15a-5p
- mmu-miR-17-5p
- mmu-miR-181a-5p
- mmu-miR-190a-5p
- mmu-miR-223-3p
- mmu-miR-362-5p
